inclusion body myopathy with Paget disease of bone and frontotemporal dementia
Caenorhabditis elegans, Alliance of Genome Resources disease annotations

A syndrome that is characterized by progressive proximal muscle weakness, steolytic bone lesions consistent with Paget disease, and frontotemporal dementia and has material basis in mutation in the valosin containing protein.

Identifier: DOID:0050881
Synonyms: IBMPFD; INCLUSION BODY MYOPATHY WITH EARLY-ONSET PAGET DISEASE AND FRONTOTEMPORAL DEMENTIA; inclusion body myopathy with early-onset Paget disease of bone and-or frontotemporal dementia; inclusion body myopathy with Paget's disease of bone and frontotemporal dementia; Inclusion Body Myopathy with Paget Disease of Bone and-or Frontotemporal Dementia; Lower Motor Neuron Degeneration With Paget-Like Bone Disease
Parent terms: is a limb-girdle muscular dystrophy; is a syndrome; is a inclusion body myositis; is a Paget disease of bone; is a frontotemporal dementia
Child terms with annotated genes: inclusion body myopathy and brain white matter abnormalities (1); inclusion body myopathy with early-onset Paget disease of bone with or without frontotemporal dementia 2 (1); inclusion body myopathy with early-onset Paget disease of bone with or without frontotemporal dementia 1 (2); inclusion body myopathy with early-onset Paget disease of bone with or without frontotemporal dementia 3 (2)
Evidence codes: IEA electronic annotation

Associated genes (6):
- cdc-48.2 (Transitional endoplasmic reticulum ATPase homolog 2): implicated via orthology, IEA based on CDC48 (Sce), TER94 (Dme), VCP (Hsa), Vcp (Mmu)
- hrpa-1 (Heterogeneous nuclear ribonucleoprotein A1): implicated via orthology, IEA based on HNRNPA1 (Hsa), HNRNPA2B1 (Hsa), Hrb98DE (Dme)
- rpt-6 (26S proteasome regulatory subunit 8): implicated via orthology, IEA based on RPT6 (Sce)
- cdc-48.1 (Transitional endoplasmic reticulum ATPase homolog 1): implicated via orthology, IEA based on CDC48 (Sce), TER94 (Dme), VCP (Hsa), Vcp (Mmu)
- F56F11.4 (AAA+ ATPase domain-containing protein): implicated via orthology, IEA based on RPT6 (Sce)
- rme-2 (EGF-like domain-containing protein): marker via orthology, IEA based on EGF (Hsa)

Further genes annotated to more specific terms (2):
msi-1 nex-2
